# Norwalk-like virus full_polyprotein 1..1697

Organism: Homo sapiens
Source: Enrichr library Virus-Host PPI P-HIPSTer 2020
Set type: human proteins that interact, or are predicted to interact, with a virus or viral protein
Resource: http://phipster.org/

Genes (62):
DIAPH1, TRIM28, NPM1, SQSTM1, F2, SIRT1, ABL1, CBX5, TERF2, EZR, HSP90AB1, RBL1, TARS1, RAD23B, TAP2, GRB2, ATM, CFTR, VHL, FASLG, UBC, ELAVL1, HSP90AA1, YWHAE, SRPK2,
ESR1, SRC, VCAM1, APP, PSMC2, CD8A, SFN, ATAD3A, YWHAH, YWHAG, CALR, YWHAQ, SUMO2, VARS1, PLEC, RB1, VCP, LILRB1, EVL, TRAF2, TK1, EP300, BRCA1, STAT3, YWHAB,
CSNK2A1, TERF1, TRIB3, B2M, CTNNB1, TP53, CDK2, FN1, YWHAZ, BAG3, RBL2, STAT1
